GO term: tRNA metabolic process
Species: Xenopus tropicalis
Database: Gene Ontology annotations
Description: The chemical reactions and pathways involving tRNA, transfer RNA, a class of relatively small RNA molecules responsible for mediating the insertion of amino acids into the sequence of nascent polypeptide chains during protein synthesis. Transfer RNA is characterized by the presence of many unusual minor bases, the function of which has not been completely established.
Identifier: GO:0006399
Synonyms: tRNA metabolism
Parent terms: is a RNA metabolic process
Child terms with annotated genes: tRNA processing (107); tRNA transcription (5); tRNA decay (7); tRNA aminoacylation (44)
Aspect: biological process
Evidence codes: IBA biological aspect of ancestor; IEA electronic annotation

Genes annotated directly (4):
- dalrd3 (DALR anticodon binding domain containing 3): acts upstream of or within, IEA
- dtd1 (D-aminoacyl-tRNA deacylase 1): acts upstream of or within, IEA | involved in, IBA
- dtd2 (D-tyrosyl-tRNA deacylase 2 (putative)): involved in, IBA
- rars2 (arginyl-tRNA synthetase 2, mitochondrial): acts upstream of or within, IEA

Further genes annotated to more specific terms (160):
ctu2, trmt9b, trub1, yars2, nfatc1, ddx1, dars2, pusl1, tarbp1, rars1, mettl1, alkbh1, rpp21, trmt6, mars2, sars1, wars2, trpt1, trnt1, vars2, cdkal1, vars1, exosc7, gatb, osgepl1,
nsun2, lage3, thg1l, tyw2, tsen15, farsa, lars1, cars2, dars1, rtraf, pars2, wars1, qtman, dus1l, tsen2, ptcd1, dus2, aars2, mto1, polr2l.2, pop4, mtfmt, ears2, wdr6, aars1,
pop5, ssb, hars1, elac2, rpp25, elp1, ctu1, pop1, trmt10b, trmt1, trmt9bl, iars2, zcchc7, rpp40, ftsj1, tars1, trmt10c, trmt11, gtpbp3, mettl6, adat1, sars2, osgep, pop7, thumpd2,
tsen54, mars1, alkbh8, tprkb, polr2f, sepsecs, kti12, cars1, exosc8, rpp38, elp2, elp4, tyw5, lcmt2, farsb, pus3, iars1, kars1, mpst, polr3d, aarsd1, nat10, rpp25l, trmt1l, onecut2,
polr3a, hars2, thumpd3, trdmt1, dtwd2, trit1, dus4l, trmt13, pus1, LOC100492758, elp5, nars2, exosc9, trmt44, adat2, lrrc47, nars1, cdk5rap1, yars1, wdr4, exosc3, zbtb8os, fars2, tars2, qng1,
trmt61a, thumpd1, tyw1, exosc2, exosc10, gatc, gars1, tp53rk, rpp30, thada, urm1, prorp, qtrt1, rpp14, lars2, polr2e, qrsl1, dtwd1, tars3, trmu, eprs1, trmt5, LOC100490752, qtrt2, mocs3,
qars1, trmt10a, tsen34, clp1, elp3, mettl1-B, trmt61b, elp6, dus3l, rtcb
